# LL0XNC01-116E7.2

Organism: Homo sapiens
Source: miEAA, NPInter mature

microRNAs (1):
hsa-miR-106a-3p
